Organism: Homo sapiens
Source: DGIdb

Targets (7):
- MAOA (monoamine oxidase A): inhibitor; ChEMBL
- CYP1A2 (cytochrome P450 family 1 subfamily A member 2): DTC
- CYP2C19 (cytochrome P450 family 2 subfamily C member 19): DTC
- CYP2C9 (cytochrome P450 family 2 subfamily C member 9): DTC
- CYP3A4 (cytochrome P450 family 3 subfamily A member 4): DTC
- CYP2D6 (cytochrome P450 family 2 subfamily D member 6 (gene/pseudogene)): DTC
- MAOB (monoamine oxidase B): inhibitor; ChEMBL

Compound: IPRONIAZID
